PMC9245058-mmc5.xlsx-LCC ANCOVA LRRK2-Gene Names LRRK2
Homo sapiens, Enrichr library Rummagene kinases

Study: PMC9245058
Set type: gene sets mined from supplementary tables of open-access papers
Resource: https://rummagene.com/

Genes (1045):
APOA1, CA14, C4BPA, C1QTNF3, IFI30, ENPP6, SELENOW, PKM, GALNT11, FLRT1, STC2, ALDH1A1, TF, LRP1, CHST6, LINGO3, CD248, FSTL4, EFNB1, SERPINC1, RNF13, GDI2, PCOLCE2, GRB2, NPC2,
NPDC1, SCUBE2, AIF1, PMCHL1, CHID1, CD9, SPARCL1, CDH9, CPVL, COL28A1, IL6ST, SERPINF2, FIBIN, ISLR2, WBP2, COL15A1, THBS4, GPC1, MGAT1, MAN2B2, ECRG4, C9, PXDN, TNFSF12, OLFM2,
OLFML1, CALY, ACYP2, PPP5C, CLN5, CBLN1, RTN4RL1, SERPINA5, CELSR2, C4A, KRT5, RGMB, EMILIN3, LTBP1, APOA2, PDIA4, C1RL, COL6A1, APMAP, GLDN, QSOX1, LSAMP, CACHD1, ENPP2, THBS2,
GABARAPL2, CFD, PDYN, SEMA3A, DDAH1, CRELD1, KNG1, VWF, DLD, MCAM, CDH8, NAGLU, AMY2B, CTSL, RGN, HS6ST1, SCRG1, LAMC3, SERPINI1, MGAT3, ADM, GM2A, SLITRK1, IGF2R, KRT6B,
RFNG, FLRT2, ATP1B2, HLA-DRB5, COLEC12, CFB, PLD3, SERPINB4, HSPB1, IDUA, HBD, PTPRS, ST3GAL1, PGLYRP2, EXTL2, ST13, ADGRB1, C3, PIGR, CHST5, PCOLCE, C1QTNF4, CNTN4, GANAB, OLFML2A,
AHNAK, GPLD1, PSMA7, YWHAG, COL5A1, MANEA, PDGFRB, PARK7, TGFBI, SERPINA1, CACNA2D3, HHIPL1, ITIH2, PLD4, FGA, MT3, SEMA3G, PLXNA2, FSCN1, MAN1B1, COL5A2, FUT8, HSPA9, CA4, CSF1R,
AGT, FAM234A, EMILIN1, SRGN, LYSMD3, MMP14, MGAT5, SLC39A6, NXPH3, MANSC1, PCDHGC5, LDHB, ST6GAL1, TCN2, ABHD14A, DSG1, PLXDC2, B3GNT8, SERPINE2, OTUB1, CFL1, RNASE6, NPTX2, CBLN2, PLA2G15,
SLC39A10, FKBP4, MEGF9, SLITRK5, AHSG, NOTCH3, COL1A1, DAG1, THSD4, EPHA4, EFNB3, DSP, C8G, FABP3, CLSTN2, ABI3BP, SDC2, C1GALT1, CALB2, TMEM132E, CSF1, F13A1, CTSC, CHSY3, MYDGF,
HYOU1, WFDC1, MMP2, ACP1, JCHAIN, ACTN4, RTN4R, MST1, APOM, NRXN3, BCAN, KCTD12, NSG1, ST8SIA4, CNTN3, UBE2V2, C4B_2, S100A4, SELENOS, DNAJC3, ZFPL1, FUCA1, GGH, ADGRB3, MARCKS,
AK1, METRN, GSTP1, CXCL16, APOE, B4GAT1, SUSD5, KRT6A, MATN3, NCAM1, HBA2, TRIL, ANPEP, MMRN2, PRDX4, APOH, H6PD, F10, MIF, GPX3, APOB, FBLN1, PRCP, CPM, ENDOD1,
SOD2, ACP6, LGALS1, OLFM1, QSOX2, B4GALT3, SFRP4, SAA4, CHST12, MBL2, SHBG, MCFD2, ADAM10, HTRA1, PENK, NPEPPS, RNASE1, TWSG1, ERP44, SH3BGRL, GOT2, NDST1, PRSS3P2, PCYOX1, PEBP4,
OGN, SCG2, SNCB, C8A, LAMP1, CST3, FCGRT, FABP5, ERN1, FN1, CDH15, C5, KRT14, SPP1, QDPR, PGAM1, CPQ, GASK1A, ARHGDIB, SLITRK6, MARCKSL1, S100A6, PRDX6, HLA-DRA, CKM,
MXRA7, OAF, SYT11, SKP1, FAH, FAM20B, APOD, CNTFR, BGN, LAMC1, NPY, SORCS2, PFN2, TMSB4X, TUBB, FCGR3A, TMED9, LGALS3BP, NRN1, MSN, VCAN, GOLIM4, LPL, SPESP1, RNASET2,
TMSB10, TNFRSF12A, FKBP1A, SYT1, PMCHL2, NUCB1, ST3GAL6, F12, GALNT1, SERPINA6, GALNT7, QPCT, CD5L, SCG3, SERPINE1, PREP, PTGDS, LAMA5, PCSK1N, C1QA, CALB1, CPLX2, THBS1, VGF, HSPA5,
CTSO, CBLN4, SELENOP, RAB8B, LBP, EIF3G, TFRC, PON3, CNTN6, ICAM5, CHI3L1, COMP, ICAM2, SEMA7A, B3GNT9, PILRB, SAA2, SCN2B, TMEM59L, TAC3, UBE2N, AGRP, NCAN, CBR1, COX16,
CRYM, COL4A1, SH3BGRL3, B3GNT7, MAMDC2, PODXL2, S100B, SERPINF1, CAT, SEMA4A, CALR, THY1, CHST10, FAIM2, ARHGDIA, POSTN, COL1A2, NSG2, PTPRN, TMEM132D, PRAP1, IGLON5, NHLRC3, DCN, EFNA3,
DPT, CHAD, MLEC, MST1L, SSC5D, C8B, LGI1, RBP3, ATOX1, CPXM1, CPB2, CARTPT, CTSV, PCDHGC3, VCAM1, GAA, CNTNAP4, ORM2, TPPP3, GSTT1, HAPLN4, SIRPB1, LMAN1, CAPG, SAA1,
NUDT5, ENO2, LRTM2, TXNDC17, ANG, CDH7, TPBG, CNTNAP5, APOF, NME1-NME2, BRINP1, PGAM2, ST6GALNAC1, AMY1B, ST13P5, RNASE4, METRNL, GAL3ST4, GRN, RAD23B, VSTM2B, PRRT1, KRT78, YWHAZ, BMP7,
ENO1, FGL2, TMEM132B, APLP1, CFH, S100A9, SBSN, AKR1B1, DNER, LTBP4, LRG1, ELFN2, MEGF8, MMP17, CSPG4, FTH1, PTN, AEBP1, NRXN2, HPCAL1, HRG, PTPRD, INAFM1, STX12, LRRN1,
AJAP1, TIE1, HLA-DRB3, ITIH4, IDS, SIAE, ICAM1, TAGLN, C7, SIL1, CYRIB, BCAM, PON1, RARRES2, SCUBE1, TRHDE, AMY1A, NUTF2, JAM3, GNS, OMG, IGSF21, GPR37, HLA-DRB1, GNPTG,
GALNT6, CFHR2, VAPA, GOT1, IDH1, COL4A2, CCDC126, RIDA, CHST14, KRT1, SECTM1, LYNX1-SLURP2, CPD, ITM2B, SERPINB3, LRFN2, GMFB, HEXB, VSTM2A, MESD, CHL1, ARSA, CPB1, SUMF2, DIPK1C,
HSP90B2P, IGFBP5, CRYAB, APLP2, GLTP, KIAA1549L, YIPF3, LTBP2, HSPA8, FAT1, LIFR, NAGA, SOD1, PEBP1, HBE1, HAPLN1, PRKCSH, CDH20, HPR, PPT1, APOC1, GLOD4, HSPD1, ENPP5, CHST3,
C1QL3, PPIA, APOC3, C3AR1, SIRPG, BPNT2, COL12A1, NEGR1, CTBS, PRL, CD99L2, ASPRV1, ST6GAL2, STMN1, ADAMTS8, GFAP, FKBP1C, ANXA5, COL6A2, SMPDL3A, B2M, EMILIN2, LRIG2, LRRTM2, HBB,
ITIH5, AMY2A, GALNT17, TXNDC16, XXYLT1, SPON1, CNTNAP3C, IGFBPL1, C1QC, UBQLN2, PPIB, MYH9, CKB, MRC2, NENF, PTPRB, RBP4, RECK, POMC, APOA4, SOD3, F13B, YWHAE, PRDX1, MFRP,
VWA1, COTL1, EFCAB14, SGSH, TMPRSS5, DTD1, WSCD1, PCDH12, CTSZ, MGAT2, FRRS1L, ITGB2, CHGB, POMGNT1, IL18BP, MANF, ADIPOQ, SDF4, CD74, ECM1, MERTK, RELT, TNR, NLGN2, ANXA1,
PSMB1, NXPH4, EPDR1, HGFAC, S100A13, C1QTNF5, HEPACAM, GPC6, CBLN3, PMCH, FTL, BST1, ATXN1, PCP4, CREG1, ADCYAP1, PCSK7, SERPIND1, PLG, SERPINB6, F11, MSTN, GALNT10, ACP2, EFEMP2,
CLEC3B, SPRING1, CD14, SHH, CNDP1, BASP1, PITHD1, LAMA2, FITM1, CDH4, DIPK2B, MATN2, WIF1, FREM2, A4GALT, KRT2, CDH22, KLK6, VTN, A1BG, ATP1A2, FUCA2, CCK, PDIA3, CPXM2,
SORCS3, BCHE, FAM234B, CCER2, ORM1, KRT10, SEMA3C, NME2P1, CDH5, DYNLL1, TSKU, FABP4, LYZ, ADH1B, FBN1, PLA2G7, RAB4A, HAPLN2, B4GALNT1, HS6ST3, PHOX2B, PPIC, CADM4, EFNA5, NT5E,
ADH1C, SHISA7, ENPP4, MGAT4A, SELENOF, RTN4RL2, INAFM2, LYVE1, VMO1, FBLN5, PCDH1, B3GAT3, ANGPTL2, CNTN1, NPTX1, ITIH1, CEL, ABHD14B, CA1, COL6A3, TRH, DKK3, SPARC, XYLT1, PIK3IP1,
FMOD, RAN, TIMP2, PRDX2, GSS, CLU, GGT7, MIA, KLKB1, LY96, PSMA6, ECM2, CTSH, LRTM1, ADAM11, ANGPTL7, NRCAM, AMBP, NKPD1, MB, FAM171A1, PLXNB2, SCN3B, ADAMTS1, PGM1,
SCN4B, TTR, SFRP1, ADH1A, MOXD1, MAN1A1, UCHL1, NCAM2, HPRT1, ALDOA, CLEC11A, EXTL3, NOTCH2, PTPRR, CDH2, DDB1, GALNT16, CNTNAP3B, BLVRB, APOC2, ACYP1, FGB, HSPG2, SERPINB1, CPN2,
PROS1, HSPE1, WFIKKN2, TMEM198, SARAF, LRP2, GNAS, HRNR, ALB, GSN, CHGA, PLBD2, MINPP1, CP, PLTP, NQO2, GFRA1, SMPDL3B, LOX, LYNX1, FAM20A, PRSS1, CTSS, ESAM, RNASE3,
AFM, CA3, ST6GALNAC2, CAPN1, C2, DBH, LRP11, LOXL1, VIM, CFHR1, DDAH2, EFNB2, AGRN, PLXNA1, CTSB, GALNT13, GGCT, CLSTN1, CHST1, TMEM132C, HSPA13, CCN3, GPR37L1, CNTN2, APCS,
BLMH, PI16, ADAM23, CA10, DCC, NRXN1, AGA, GFRA2, KRT6C, LRIG1, WDR1, SNCG, PRSS2, F5, PLOD3, RNH1, TNFRSF21, TNFSF12-TNFSF13, C1R, LRRC4, VWC2, B4GALNT4, ANGPTL1, FAM3C, PRSS3,
SPOCK2, LHPP, KRT77, TPP1, NID1, GALNT18, C1GALT1C1, CD109, PCSK9, LAMB1, NPTXR, PVALB, C1S, NPPC, ATRNL1, APOC4, CD99, CA11, AZGP1, UQCC4, NSF, CSTB, COCH, GALNT15, GREM1,
HPX, CRP, PRNP, GALNS, ESD, RNASE2, F2, EFNA1, ST6GALNAC5, HIBADH, CDH10, EDN3, FABP5P3, RELN, CLMP, MANBA, IGFBP7, NME3, CLCNKA, SEMA4D, ST8SIA3, CPN1, NME2, LRRC4B, CFI,
C1QB, HEXA, SLITRK3, GALC, PRELP, GPC4, CNTNAP3, HP, GPR158, CTSF, MAN2A2, NTM, UBE2NL, DYNLL2, ACO1, MASP1, PZP, DSG2, MDH2, CLIC4, OLFML3, SYT2, GDF11, CNR1, TAFA2,
FCGR3B, GALNT5, SLITRK4, PDGFD, SPINT2, GPR180, FAM20C, LCP1, KRT9, SIRPA, P4HB, AMY1C, CLIC1, BMP6, CRABP1, ARSG, NRP1, DLST, IGFBP6, NXPH2, FRZB, HSP90B1, PGLS, LAMB2, IGFBP1,
RNF11, PTPRJ, SPOCK1, CILP, MMP3, EPRS1, ALDOC, DPP7, MELTF, COL3A1, ME1, VNN1, LOXL3, NXPH1, LZTS1, GALNT2, CYCS, CTSD, IGFBP2, MANEAL, FAT2, A2M, CYTL1, GDI1, SPOCK3,
PGK1, SNED1, MAN1C1, MYOC, LMAN2, SERPINA10, MAN2A1, SLC5A5, PROCR, PFN1, S100A8, OMD, CLCNKB, SORL1, LRP1B, ST13P4, SERPINA7, HBA1, SELENOM, KRT19, TYRO3, SLC38A10, CRIP1, TXN, ACHE,
EXT1, LUM, GAPDH, STAB1, MRC1, LCAT, GJA1, SERPINA3, REG1A, FCGBP, C4B, SPON2, HLA-DRB4, LGALS3, KLK10, MMRN1, CNTNAP2, GLRX, PGRMC1, TIMP1, REG1B, KCNE5, RCN1, PDZD7, NEU1,
SORT1, MAN1A2, GLA, FAM174A, CHST15, VASN, CEMIP, PLXNB1, PGAM4, PAPPA2, C6, SPRN, GASK1B, ISLR, SST, GSTO1, ATP6AP1, TALDO1, B3GALNT1, CST6
